GO term: coated vesicle membrane
Species: Homo sapiens
Database: Gene Ontology annotations
Description: The lipid bilayer surrounding a coated vesicle.
Identifier: GO:0030662
Parent terms: is a cytoplasmic vesicle membrane; is a bounding membrane of organelle; part of coated vesicle
Child terms with annotated genes: ER to Golgi transport vesicle membrane (63); vesicle coat (64); COPI-coated vesicle membrane (18); clathrin-coated vesicle membrane (139)
Aspect: cellular component
Evidence codes: IDA direct assay; IEA electronic annotation

Genes annotated directly (1):
- TEPSIN (TEPSIN adaptor related protein complex 4 accessory protein): located in, IDA PMID:22472443; IEA

Further genes annotated to more specific terms (204):
AP1S3, CLTCL1, EPN3, SLC32A1, AP1S2, B2M, SCYL1, RAB5A, HSPA8, CD4, SEC31B, SEC23IP, STON2, SH3GL2, AP3B1, ATP6V1A, SYT9, FZD4, FCGR1A, SEC24B, SEC31A, SEC16A, CD3G, HLA-B, AP1M2,
DNAJC5, TBC1D5, KDELR3, ATP6AP1, KDELR2, ATP6V1C1, VAMP7, CNIH1, TYRP1, ATP6V1E1, M6PR, LRP2, AP1G2, AP2S1, VMA12, HLA-DPB1, HLA-DRB3, CFTR, AP2M1, AP1B1, AFTPH, TMED7, HLA-DRB5, SLC17A7, DAB2,
HLA-F, SYT1, ATP6V0A1, FCGR1BP, ARC, NECAP1, COPE, AP2A1, CD207, BTBD8, WNT5A, EPN1, SEC16B, ATP6AP2, CLTB, ATP6V1H, ADRB2, TF, HLA-DRB4, KLHL12, FZD2, AP1M1, HLA-DRA, DENND1A, DBNL,
TMED3, CD3D, SEC13, SAR1A, ATP6V0B, HBEGF, KIAA0319, GAD1, ADCY8, GRIA1, MCFD2, LDLR, CD74, FOLR1, TMED10, AP4B1, SEC24C, HLA-DQA2, NRGN, ATP6V1D, SLC2A8, SCAP, SEC24A, APOE, VAMP2,
HLA-H, COPB2, VAMP8, HLA-DQA1, TGOLN2, CLBA1, COPA, MYO6, BTC, EPN2, VAMP4, HIP1, TMED2, SEC23B, SREBF2, EGFR, COPZ1, SCARB2, CIDEB, ATP6V1B2, SREBF1, EPS15, AVP, ARCN1, CLTC,
REEP6, EGF, CHRM2, HLA-DRB1, USO1, VTI1B, AP2B1, COPZ2, RAB3A, SEC23A, COPB1, EPGN, STON1, AREG, RAB35, HLA-C, CLINT1, FZD5, ENTHD1, TGFA, CD9, AP1G1, SYT2, IL7R, SEC22B,
LMAN1, LDLRAP1, GOSR2, SEC24D, CEMIP, STX17, CLTA, HLA-G, COPG2, GAD2, RASSF9, ATP6V1F, TFRC, PDCD6, CNIH3, PEF1, HLA-DQB2, HLA-DPA1, EREG, SLC18A3, KDELR1, NECAP2, DIPK2A, VAMP3, NCALD,
SYNRG, CNIH2, HLA-DQB1, SGIP1, CD59, HLA-E, MYCBPAP, HIP1R, AP2A2, ROR2, COPG1, APOB, SLC30A5, SYT11, AP1S1, ATP6V0E2, IGF2R, SLC18A2, SAR1B, VTI1A, STX5, RNASEK, HLA-A, VMA21, ATP6V1G2,
AVPR2, ATP6V0C, AP3B2, ATP6V0D1
